# L-glutamate dehydrogenase (NADP+) activity

Organism: Saccharomyces cerevisiae S288C
Source: Gene Ontology annotations
Aspect: molecular function
Evidence codes: IBA biological aspect of ancestor; IDA direct assay; IEA electronic annotation; IMP mutant phenotype; RCA reviewed computational analysis

Catalysis of the reaction: L-glutamate + NADP+ + H2O = 2-oxoglutarate + NH4+ + NADPH + H+.

Genes annotated directly (2):
- GDH1 (glutamate dehydrogenase (NADP(+)) GDH1): enables, IDA (has input NADPH; has input ammonium; has input 2-oxoglutarate(1-); has output NADP(+); has output L-glutamate(1-)) PMID:11562373; IDA PMID:2932370; IMP PMID:2932370; IDA PMID:2989290; 5 more
- GDH3 (glutamate dehydrogenase (NADP(+)) GDH3): enables, IDA PMID:11562373; IMP PMID:9287019; IEA; IBA; 2 more

Identifier: GO:0004354
Parent terms: is a L-glutamate dehydrogenase [NAD(P)+] activity
